Gene set: Motor Neuron Axon Guidance (GO:0008045)
Species: Homo sapiens
Database: Enrichr library GO Biological Process 2026
Set type: genes annotated to a Gene Ontology biological process
Resource: http://www.geneontology.org/

Genes (14):
- NRP2 (neuropilin 2)
- RAC3 (Rac family small GTPase 3)
- NRP1 (neuropilin 1)
- PLXNA3 (plexin A3)
- RAC1 (Rac family small GTPase 1)
- LHX1 (LIM homeobox 1)
- PLXNA4 (plexin A4)
- SEMA3F (semaphorin 3F)
- ARK2C (arkadia (RNF111) C-terminal like ring finger ubiquitin ligase 2C)
- SLIT2 (slit guidance ligand 2)
- SLIT1 (slit guidance ligand 1)
- SEMA3A (semaphorin 3A)
- EPHA4 (EPH receptor A4)
- CHN1 (chimerin 1)
